# NAFCILLIN SODIUM

Organism: Homo sapiens
Source: DSigDB
Evidence: approved drug, PubChem bioassay activity

Targets (1):
- GLS (glutaminase): Potency 3.9811 uM
